Organism: Homo sapiens
Source: Harmonizome
Gene-disease associations curated from genetic association studies

APOE, GAS6, HFE, IL6, PLIN1, TNFRSF11B (apoplexy; brain ischemia; cerebral hemorrhage; cerebral hemorrhages; stroke; disease cluster belonging to disease group cardiovascular (Genetic Association Database))
EGFR (cervical squamous cell carcinoma.; A cervix carcinoma that has_material_basis_in squamous cells of the cervix. (Human Disease Ontology, DOID_3744))
ANGPT2 (apoplexy; brain infarction; recurrence; stroke; disease cluster belonging to disease group cardiovascular (Genetic Association Database))
KRAS, PTEN (endometriosis; neoplasms, glandular and epithelial; ovarian neoplasm; ovarian neoplasms; disease cluster belonging to disease group cancer (Genetic Association Database))
FMR1 (fragile x syndrome; fragile x syndromes; movement disorders; disease cluster belonging to disease group developmental (Genetic Association Database))
HFE (diabetes mellitus; hemochromatosis; disease cluster belonging to disease group unknown (Genetic Association Database))
NR3C1 (body mass index, blood pressure and cholesterol; disease cluster belonging to disease group metabolic (Genetic Association Database))
CARTPT, CNR1, COMT, DRD3 (cocaine-related disorders;)
MTHFR (coronary disease; coronary heart disease; hyperhomocysteinemia; myocardial ischemia; recurrence; syndrome; disease cluster belonging to disease group cardiovascular (Genetic Association Database))
BMPR1A, SMAD4 (polyposis, juvenile; disease cluster belonging to disease group other (Genetic Association Database))
SFTPD (concentration of surfactant protein d; disease cluster belonging to disease group normalvariation (Genetic Association Database))
LTA, TNF (infectious risk and outcome in surgical intensive care patients; disease cluster belonging to disease group infection (Genetic Association Database))
GRN (alzheimer disease; dementia; neurodegenerative diseases; disease cluster belonging to disease group neurological (Genetic Association Database))
FABP2 (cholesterol; triglycerides; cirrhosis, alcoholic; lipids; disease cluster belonging to disease group metabolic (Genetic Association Database))
MYH6 (atrial septal defects; cardiomyopathy, dilated; congenital heart defects; dcm - dilated cardiomyopathy; heart defects, congenital; heart septal defects, atrial; disease cluster belonging to disease group cardiovascular (Genetic Association Database))
IGF1, IGFBP3 (igf-i levels; igfbp-3 levels; disease cluster belonging to disease group immune (Genetic Association Database))
MIF (chronic ulcerative colitis; colitis, ulcerative; inflammation; disease cluster belonging to disease group immune (Genetic Association Database))
HGF (blood pressure, arterial; carotid atherosclerosis; disease cluster belonging to disease group cardiovascular (Genetic Association Database))
IL1RN (body weight; metabolic syndrome x; disease cluster belonging to disease group metabolic (Genetic Association Database))
IL10, IL6, TNF (acute lung injury; inflammation; disease cluster belonging to disease group unknown (Genetic Association Database))
APOE (heart arrest)
HLA-A, HLA-B, HLA-DRB1 (graft vs host disease; leukemia, myeloid, acute; precursor cell lymphoblastic leukemia-lymphoma; disease cluster belonging to disease group cancer (Genetic Association Database))
CTLA4, TNF (diabetes mellitus, type 1; polyendocrinopathies, autoimmune; thyroid diseases; disease cluster belonging to disease group immune (Genetic Association Database))
HLA-DRB1 (diabetes mellitus, insulin-dependent; diabetes mellitus, type 1; enterovirus infections; disease cluster belonging to disease group immune (Genetic Association Database))
TLR4 (multiple organ failure; sepsis; wounds and injuries; disease cluster belonging to disease group immune (Genetic Association Database))
F2, F5, MTHFR (nervous system diseases; thromboembolism; disease cluster belonging to disease group cardiovascular (Genetic Association Database))
CFH, HIF1A, MTHFR, MTHFS (cardiovascular diseases; kidney failure, chronic; disease cluster belonging to disease group cardiovascular (Genetic Association Database))
F7 (atherosclerosis, coronary; fvii levels; disease cluster belonging to disease group cardiovascular (Genetic Association Database))
MTHFR (leukemia, pre-b-cell; precursor b-cell lymphoblastic leukemia-lymphoma; disease cluster belonging to disease group cancer (Genetic Association Database))
APOE (aneurysm, ruptured; intracranial aneurysm; recurrence; subarachnoid hemorrhage; disease cluster belonging to disease group cardiovascular (Genetic Association Database))

Collection: GAD Gene-Disease Associations
